# vas deferens

Organism: Drosophila melanogaster
Source: Alliance of Genome Resources curated wild-type expression

Paired tube of the male genitalia which opens into the anterior ejaculatory duct. Its distal portion is enlarged, forming the seminal vesicle. The twisted narrow portions of the vasa deferentia merge just before the junction with the anterior ejaculatory duct. In recently emerged flies, three distinct wall layers of the vas deferens are visible: a thick inner epithelium, with columnar cells containing small nuclei, a thin inner sheath with inconspicuous, widely spaced and flattened nuclei and an outer sheath of finely reticular cytoplasm containing an occasional large nucleus.

Genes expressed here (4):
- kirre (kin of irre): (pupal stage P6, in situ reporter) PMID:22841645
- Mef2 (Myocyte enhancer factor 2): (pupal stage P6, in situ reporter) PMID:22841645
- Met (Methoprene-tolerant): (adult stage, in situ reporter) PMID:28522854
- sns (sticks and stones): (pupal stage P6, in situ reporter) PMID:22841645

Further genes annotated to more specific terms (33):
- AP-1gamma (Adaptor Protein complex 1, gamma subunit)
- CG9308 (uncharacterized protein)
- crb (crumbs)
- CrebA (Cyclic-AMP response element binding protein A)
- CrzR (Corazonin receptor)
- da (daughterless)
- dsx (doublesex)
- eca (eclair)
- EcR (Ecdysone receptor)
- fru (fruitless)
- Fuca (alpha-L-fucosidase)
- Gga (Golgi-localized, gamma-adaptin ear containing, ARF binding protein)
- Gr8a (Gustatory receptor 8a)
- Lgr3 (Leucine-rich repeat-containing G protein-coupled receptor 3)
- loj (logjam)
- mfas (midline fasciclin)
- p24-1 (p24-related-1)
- path (pathetic)
- per (period)
- Prtl99C (Protamine-like 99C)
- puc (puckered)
- rpk (ripped pocket)
- Taf4 (TBP-associated factor 4)
- Taf5 (TBP-associated factor 5)
- Taf9 (TBP-associated factor 9)
- Tbp (TATA binding protein)
- tim (timeless)
- trol (terribly reduced optic lobes)
- Tsf1 (Transferrin 1)
- Wnt2 (Wnt oncogene analog 2)
- Yp1 (Yolk protein 1)
- Yp2 (Yolk protein 2)
- Yp3 (Yolk protein 3)

Identifier: FBbt:00004968
Parent terms: is a male-specific anatomical entity; is a multicellular structure; part of adult; part of male reproductive system
Child terms with annotated genes: seminal vesicle (33)
